Organism: Homo sapiens
Source: Probes & Drugs

Targets (11):
- AXL (AXL receptor tyrosine kinase): biochemical pActivity 6.93; cellular pActivity 7.58
- FLT3 (fms related receptor tyrosine kinase 3): biochemical pActivity 7.22; cellular pActivity 7.62
- MAP4K4 (mitogen-activated protein kinase kinase kinase kinase 4): cellular pActivity 7.37
- MELK (maternal embryonic leucine zipper kinase): biochemical pActivity 7.02
- MERTK (MER proto-oncogene, tyrosine kinase): biochemical pActivity 9.39; cellular pActivity 8.57
- NTRK1 (neurotrophic receptor tyrosine kinase 1): cellular pActivity 7.51
- NTRK2 (neurotrophic receptor tyrosine kinase 2): cellular pActivity 7.16
- NTRK3 (neurotrophic receptor tyrosine kinase 3): cellular pActivity 7.38
- PDGFRA (platelet derived growth factor receptor alpha): biochemical pActivity 6.95
- TNIK (TRAF2 and NCK interacting kinase): cellular pActivity 7.17
- TYRO3 (TYRO3 protein tyrosine kinase): biochemical pActivity 7.38; cellular pActivity 7.82

Compound: UNC5293
